# Robalzotan

Organism: Homo sapiens
Source: DSigDB
Evidence: PubChem bioassay activity

Targets (1):
- HTR1A (5-hydroxytryptamine receptor 1A)
